Organism: Homo sapiens
Source: Enrichr library Azimuth 2023
Set type: marker genes of a cell type
Resource: https://azimuth.hubmapconsortium.org/

Genes (9):
- MMP23B (matrix metallopeptidase 23B)
- RNF207 (ring finger protein 207)
- PTPRF (protein tyrosine phosphatase receptor type F)
- ANKRD65 (ankyrin repeat domain 65)
- CYP4X1 (cytochrome P450 family 4 subfamily X member 1)
- COL16A1 (collagen type XVI alpha 1 chain)
- CYP4B1 (cytochrome P450 family 4 subfamily B member 1)
- CSF3R (colony stimulating factor 3 receptor)
- TNFRSF9 (TNF receptor superfamily member 9)

Set: Tonsil-L2-DZ FDC
